Organism: Homo sapiens
Source: CellMarker 2.0
Tissue: Brain
Condition: normal

Marker genes (13):
- AHRR (aryl hydrocarbon receptor repressor): single-cell sequencing (PMID 27339989)
- CRIM1 (cysteine rich transmembrane BMP regulator 1): single-cell sequencing (PMID 27339989)
- EMID1 (EMI domain containing 1): single-cell sequencing (PMID 27339989)
- EXPH5 (exophilin 5): single-cell sequencing (PMID 27339989)
- IGFBP5 (insulin like growth factor binding protein 5): single-cell sequencing (PMID 27339989)
- KMO (kynurenine 3-monooxygenase): single-cell sequencing (PMID 27339989)
- PREX1 (phosphatidylinositol-3,4,5-trisphosphate dependent Rac exchange factor 1): single-cell sequencing (PMID 27339989)
- RYR3 (ryanodine receptor 3): single-cell sequencing (PMID 27339989)
- SCTR (secretin receptor): single-cell sequencing (PMID 27339989)
- SHISA8 (shisa family member 8): single-cell sequencing (PMID 27339989)
- SLC12A7 (solute carrier family 12 member 7): single-cell sequencing (PMID 27339989)
- SLC6A11 (solute carrier family 6 member 11): single-cell sequencing (PMID 27339989)
- SYT2 (synaptotagmin 2): single-cell sequencing (PMID 27339989)

Cell type: Lake et al.Science.In3, Brain
Cell Ontology: CL:0000540
Papers: Neuronal subtypes and diversity revealed by single-nucleus RNA sequencing of the human brain. Science (New York, N.Y.) 2016 (PMID 27339989)
